# abdominal 2 lateral trichoid sensillum lh2

Organism: Drosophila melanogaster
Source: FlyBase phenotype annotations (phenotypic class, or the anatomical structure affected)

Any abdominal lateral trichoid sensillum lh2 (FBbt:00002847) that is part of some abdominal segment 2 (FBbt:00000023).

Genes whose perturbation gives this phenotype (1):
- Nrg (Neuroglian): Nrg<l10> (heat sensitive) PMID:9058324

Identifier: FBbt:00002849
Synonyms: abdominal 2 lateral sensillum trichodeum lh2
Parent terms: is a abdominal lateral trichoid sensillum lh2; part of larval abdominal segment 2
